ZNF250 (zinc finger protein 250)
Homo sapiens, ChEA3 tissue library, all tissues

Content: genes co-expressed with the factor in samples of this tissue

Co-expressed genes (300):
CFL1P5, RP5-1132H15.2, RP11-406H23.5, CFL1P2, RP4-781L3.1, H2BC19P, RBMXP1, FARS2, AC013399.3, HINFP, NOL12, GNAQP1, PIAS2, CTA-963H5.5, RP11-467L13.5, CHCHD2P3, GAPDHP24, HLA-DRB2, RP11-317B7.2, AP006285.1, AP006285.2, CLK4, SMARCE1P2, H2BC16P, CEACAM22P,
RP11-718B12.1, FER, PCDH11X, RP11-646I6.3, ANOS2P, AC009022.1, IZUMO2, HNRNPA1P67, BSND, IFITM9P, CATSPERG, RP11-526D8.11, AC010492.2, CATSPERB, AP4S1, MTCYBP7, OR7D2, HCAR1, ZNF90P3, NXNL2, PCDHA9, RP11-44F14.1, ZNF713, H2BC20P, CLDN19,
RPS3AP50, NMUR1, RP11-397G17.1, ZBTB8B, CTD-2554C21.2, TMEM213, PAAF1, RP11-412B14.2, CASP2, CTC-281F24.3, METAP1, LHX4, HLA-DRB3, TSLIG3C, DZANK1, STRC, RP4-635E18.9, BMS1P16, RP11-74M13.4, RP11-227D13.2, COPS7B, PPP5D1P, RPL23AP44, PDE6A, LINC03042,
ABHD1, AC008565.1, ZNF286B, ZNF891, SPATA6L, POFUT3, ASB3, OLA1P3, YWHAEP5, FMO9P, DDHD1, DNAJC18, RP11-209A2.1, BMS1P8, NDUFB4P2, MMP11, ZNF99, ASPN, EIF3IP1, MCF2L2, RP11-1348G14.1, RSPH10B, RPAIN, AC244489.1, MTCO1P14,
AC024560.3, MBD5, EPM2AIP1, CATSPER2, RPL12P32, CTD-2014B16.2, RP5-1063M23.3, RP11-325L12.3, RFC2, DCTN4, ZNF793, SUGT1, AC010886.2, ZNF555, CMB9-22P13.1, RP1-37E16.12, PTBP2, VWA7, TCF23, RP11-229P13.2, PAFAH1B3, RP3-391O22.3, ZNF677, SLFN12L, F2RL3,
FBXO48, WSB1, ZNF471, TRIM73, CFAP69, COX7A2P2, RHD, RP11-680E19.1, TMEM169, ZNF470, RPL7P60, USP33, HNRNPA1P57, RP11-515E23.1, RP11-288E14.2, SENP5, ZCWPW2, RP11-10O17.1, AL365202.1, DPYSL2, AC073063.10, SNX15, IPO5P1, FOXL2NB, RP11-308D16.2,
GSTA4, RILPL1, TUBA1A, IZUMO1, RP11-23E10.4, RP5-1198O20.5, PLA2G2D, RP11-77H9.1, ZNF626, RP11-307A17.2, PSMD10P2, FAM227B, BPIFB9P, HTN1, ASPA, AC005176.2, EEF1A1P34, C2orf92, CARF, NPIPA8, ZBTB8A, PDZD7, NIFKP4, NCMAP, ZNF969P,
RP11-82H13.2, KCNG4, PDE6D, RSPH10B2, FAABTP, RP11-252A24.2, DLEU1, ZNF624, KCNMB1, HDHD2, PRR5, HLA-L, FBXW12, RP3-401D24.1, RP11-455G16.1, LINC02210, RP5-1000K24.2, MAP1B, BRICD5, NPFFR1, ZNF431, VMA22, IFT22, COX18, ZNF347,
USHBP1, GSTO2, ZNF8, CCDC122, ZBTB25, SMIM31, RASGEF1B, UBA3, TNR, GIT2, RP11-286N22.8, EXOSC5, RP11-153M7.3, RP11-749H20.3, HNRNPA1L3, BORCS7, RDH13, ZNF519, NDE1P2, FGF13, EEF1GP3, JAKMIP2, TOGARAM2, PTGR2, ZNF382,
LRRC37A7P, RP11-468E2.4, HNRNPA1P45, ARHGAP28, ANKS1B, PCDHA4, SCRG1, MEAF6, CFAP97D1, RP11-473P24.2, RP11-293I14.2, LRRFIP1P1, FAM180B, FSD1L, CRX, KCTD19, ATCAY, ZNF557, LHFPL5, SLC35A4, MTND4P30, CCDC125, MAP2, CLK3, MANSC1,
KIAA1210, RD3, PABPC1P11, ZNF716, BCAS4, MRPL44, PLIN5, GRIA2, ZNF594, AGO3, NUGGC, VPREB3, FUT2, KIF6, DUSP18, RP11-15G8.1, DISP2, SOX4, FAM221A, SOX11, OPA3, STOML1, YWHAZP3, CFAP74, PRR19,
YWHAQP5, CA5A, C4orf36, EFCAB5, DAGLB, RPL12P21, HECW1, SIGLEC8, SLC30A2, GPR137C, GPBP1, REX1BD, C2orf81, PAK5, ZFP14, ZNF835, TRA2A, ZNF714, ZNF527, PRKN, ATRIP, FZD3, ZNF385C, ZNF568, UBE2Q2P2
